microRNA set: GO0031000 response to caffeine
Species: Rattus norvegicus
Database: miEAA, miRWalk GO mature

microRNAs (9):
rno-miR-30a-5p, rno-miR-30c-5p, rno-miR-1-3p, rno-miR-144-3p, rno-miR-16-5p, rno-miR-15b-5p, rno-miR-30b-5p, rno-miR-30e-5p, rno-miR-30d-5p
